GO term: cholesterol-protein transferase activity
Species: Rattus norvegicus
Database: Gene Ontology annotations
Description: Catalysis of the reaction: cholesterol + glycyl-L-cysteinyl-[protein] + H+ = [protein]-C-terminal glycyl cholesterol ester + N-terminal L-cysteinyl-[protein].
Identifier: GO:0140853
Parent terms: is a transferase activity; is a catalytic activity, acting on a protein
Aspect: molecular function
Evidence codes: ISO sequence orthology; ISS sequence or structural similarity

Genes annotated directly (1):
- Shh (sonic hedgehog signaling molecule): enables, ISS; ISO
